Organism: Homo sapiens
Source: miEAA, miRPathDB KEGG mature

microRNAs (174):
hsa-miR-195-5p, hsa-miR-206, hsa-miR-23b-3p, hsa-miR-448, hsa-miR-19a-3p, hsa-miR-34b-3p, hsa-miR-138-5p, hsa-miR-196b-5p, hsa-miR-4691-3p, hsa-miR-326, hsa-miR-4789-3p, hsa-miR-4643, hsa-miR-151a-5p, hsa-miR-224-5p, hsa-miR-944, hsa-miR-106b-5p, hsa-miR-519d-3p, hsa-miR-20b-5p, hsa-miR-26a-5p, hsa-miR-155-5p, hsa-miR-5197-5p, hsa-miR-449a, hsa-miR-27a-3p, hsa-miR-378e, hsa-miR-142-5p,
hsa-miR-4999-5p, hsa-miR-4632-3p, hsa-miR-6808-3p, hsa-miR-101-3p, hsa-miR-4789-5p, hsa-miR-424-5p, hsa-miR-302a-5p, hsa-miR-106a-5p, hsa-miR-503-5p, hsa-miR-199a-5p, hsa-miR-34b-5p, hsa-miR-590-5p, hsa-miR-3690, hsa-miR-200a-3p, hsa-miR-6739-5p, hsa-miR-449b-5p, hsa-miR-5588-5p, hsa-miR-21-5p, hsa-miR-3153, hsa-miR-185-5p, hsa-miR-126-3p, hsa-miR-429, hsa-miR-98-5p, hsa-miR-141-3p, hsa-miR-30a-3p,
hsa-miR-148b-3p, hsa-miR-492, hsa-miR-323a-3p, hsa-miR-622, hsa-miR-1972, hsa-miR-143-3p, hsa-miR-378b, hsa-miR-130a-3p, hsa-miR-6853-5p, hsa-miR-378i, hsa-miR-200b-3p, hsa-miR-376c-3p, hsa-let-7b-5p, hsa-miR-29b-1-5p, hsa-miR-4720-5p, hsa-miR-29b-3p, hsa-miR-216b-5p, hsa-miR-585-3p, hsa-miR-17-5p, hsa-miR-125b-5p, hsa-miR-5590-3p, hsa-miR-4799-3p, hsa-miR-1199-3p, hsa-miR-663a, hsa-miR-708-5p,
hsa-miR-193a-3p, hsa-miR-1537-5p, hsa-miR-139-5p, hsa-miR-196a-5p, hsa-miR-6770-3p, hsa-miR-144-5p, hsa-miR-378d, hsa-miR-34a-3p, hsa-miR-1268b, hsa-miR-378h, hsa-miR-145-5p, hsa-miR-200c-3p, hsa-miR-4718, hsa-miR-497-5p, hsa-miR-550a-3p, hsa-miR-340-5p, hsa-miR-3157-5p, hsa-let-7g-5p, hsa-miR-619-3p, hsa-miR-124-3p, hsa-miR-208b-3p, hsa-miR-125a-5p, hsa-miR-6733-5p, hsa-miR-1255b-5p, hsa-miR-425-5p,
hsa-miR-155-3p, hsa-miR-28-3p, hsa-miR-214-3p, hsa-miR-10b-5p, hsa-let-7a-5p, hsa-miR-15a-5p, hsa-miR-93-5p, hsa-miR-922, hsa-miR-490-5p, hsa-miR-892b, hsa-miR-4689, hsa-miR-2054, hsa-miR-132-3p, hsa-miR-378f, hsa-miR-3661, hsa-miR-30e-3p, hsa-miR-15b-5p, hsa-miR-146a-5p, hsa-miR-18a-5p, hsa-miR-184, hsa-miR-29a-3p, hsa-miR-3134, hsa-miR-223-3p, hsa-miR-6838-5p, hsa-miR-1233-5p,
hsa-miR-6866-5p, hsa-let-7f-2-3p, hsa-miR-196b-3p, hsa-miR-16-5p, hsa-miR-370-3p, hsa-miR-203a-3p, hsa-miR-422a, hsa-miR-494-3p, hsa-miR-624-5p, hsa-miR-7-5p, hsa-let-7a-3p, hsa-miR-487b-3p, hsa-miR-1255a, hsa-miR-22-3p, hsa-miR-3619-3p, hsa-miR-24-3p, hsa-miR-543, hsa-miR-34c-5p, hsa-miR-452-5p, hsa-miR-541-5p, hsa-miR-9-3p, hsa-miR-574-3p, hsa-miR-203a-5p, hsa-miR-152-3p, hsa-miR-34a-5p,
hsa-miR-642b-5p, hsa-miR-4682, hsa-miR-451a, hsa-miR-675-5p, hsa-miR-668-3p, hsa-miR-148a-3p, hsa-miR-450a-2-3p, hsa-miR-7849-3p, hsa-miR-378a-3p, hsa-miR-20a-5p, hsa-miR-181a-5p, hsa-miR-200c-5p, hsa-miR-1268a, hsa-miR-221-3p, hsa-let-7c-5p, hsa-miR-204-3p, hsa-miR-365a-3p, hsa-miR-4467, hsa-miR-6802-5p, hsa-miR-95-3p, hsa-miR-30d-3p, hsa-miR-5572, hsa-miR-330-5p, hsa-miR-28-5p

microRNA set: Chronic myeloid leukemia
